Organism: Mus musculus
Source: Enrichr library MGI Mammalian Phenotype 2017
Set type: genes associated with a phenotype

Genes (25):
Ar Arid5b Bmp5 Dhh Dlg1 Dnajc5 Epha4 Fkbp4 Foxp3 Gnrh1 Gnrhr Hmga2 Hmgb2 Hoxa10 Insl3 Lbr Lhcgr Lrp2 Mecp2 Nhlh2 Nog Ptch1 Ret Rxfp2 Scg5

Set: MP:0002286 cryptorchism
